# BL2381 (TAOK1)

Organism: Homo sapiens
Source: Harmonizome dataset NURSA Protein Complexes
Set type: protein complex
Association: protein-protein complex associations by identification of protein in complex recovered using IP-MS
Measurement: protein complex by immuno-precipitation followed by mass spectrometry

Genes (257):
ACTA1, ACTC1, AFF4, AKAP8L, ALDOA, ALYREF, AMD1, ANK1, ARHGEF2, ARID2, ATF7IP, ATR, ATRIP, BRD4, BUD13, C4B, CALML5, CCAR2, CCT3, CCT6A, CDC5L, CDK9, CEP170, CHERP, CKAP5,
CLASP1, CLASP2, CNOT1, CREB5, CSTA, DCD, DDB1, DDX17, DDX19A, DDX21, DDX23, DDX31, DDX3X, DDX46, DDX5, DDX50, DDX52, DDX55, DHX15, DHX37, DHX9, DIAPH3, DIDO1, DKC1, DLAT,
DNM2, DSP, EBNA1BP2, EEF1A2, EFTUD2, EIF2S1, EIF3K, EIF4A2, EIF4A3, EIF4G1, ELAVL1, ELL2, ELOC, EPB41L2, EPRS1, EXOSC10, EXOSC4, EXOSC6, FABP5, FBL, FH, FIGNL1, FLYWCH2, FNBP4, GAPDH,
GAPVD1, GATAD2A, GLYR1, GOLGA4, GTF2I, GTF3C1, GTF3C5, GTSE1, H1-1, H1-3, HCFC1, HELLS, HNRNPA1, HNRNPA3, HNRNPD, HNRNPK, HNRNPM, HNRNPR, HNRNPU, HNRNPUL1, HP1BP3, HRNR, HSP90AA1, HSP90AB1, HSP90B1,
HSPA1B, HSPA1L, HSPA5, HSPA6, HSPA8, HSPA9, HSPB1, HSPD1, IARS1, ILF2, ILF3, INTS1, IRF2BP2, KIF22, KIF23, KIF2C, KPNA1, LARS1, LDHA, LMNA, MAD1L1, MAGED2, MAGEE1, MATR3, MDC1,
MKI67, MLLT1, MOB1A, MSH2, MSH6, MTREX, MYBBP1A, NACC1, NAT10, NCCRP1, NCKAP5, NDRG1, NOLC1, NOP2, NOP56, NOP58, NPM1, NUCLEOLIN, NUDC, NUMA1, NUP88, NUSAP1, OSBPL3, PARP1, PATL1,
PBRM1, PCBP1, PCBP2, PDCD11, PDHA1, PDHB, PDHX, PHF8, PLIN3, PNN, PNO1, POLDIP3, POLR1A, PRPF19, PRPF3, PRPF40A, PRPF8, PRR11, PRRC2A, PTBP1, PUF60, PUS3, PWP2, RACGAP1, RANGAP1,
RBM10, RBM15, RBM25, RBM28, RBM39, RBMXL1, RFC1, RFC2, RFC3, RFC4, RFC5, RPA2, RPL11, RPL13, RPL14, RPL15, RPL18, RPL21, RPL29, RPL3, RPL4, RPL5, RPL6, RPL7, RPL7A,
RPL8, RPL9, RPLP0, RPS2, RPS27A, RPS3A, RPS4X, RPS4Y1, RPS8, RRN3, SAMD1, SEPTIN2, SEPTIN9, SETDB1, SF3B1, SLTM, SMARCA4, SMARCA5, SMARCB1, SMARCC2, SMC3, SMCHD1, SNRNP200, SRPK1, SRPK2,
TAF6, TAOK1, TARDBP, TBL3, TCOF1, TKT, TMPO, TOP1, TOP2A, TOP2B, TPR, TRAFD1, TRIM28, TRIP13, TTK, TUBA1B, TUBA3E, TUBB, TUBB3, TUBB4B, U2AF2, U2SURP, UBAP2L, USO1, VIM,
WDR82, XRCC6, YWHAZ, ZC3H13, ZC3HAV1, ZFC3H1, ZFP91
